Organism: Homo sapiens
Source: Gene Ontology annotations
Aspect: biological process
Evidence codes: IMP mutant phenotype

Genes annotated directly (2):
- PARN (poly(A)-specific ribonuclease): involved in, IMP PMID:26482878; IMP PMID:26950371
- TMT1A (thiol methyltransferase 1A): involved in, IMP PMID:34980213

Further genes annotated to more specific terms (1):
- ZCCHC8 (zinc finger CCHC-type containing 8)

GO term: lncRNA processing
Any process involved in the conversion of one or more primary lncRNA transcripts into one or more mature lncRNA molecules.
Identifier: GO:0180035
Parent terms: is a RNA processing
Child terms with annotated genes: co-transcriptional lncRNA 3' end processing, cleavage and polyadenylation pathway (1)
